Organism: Homo sapiens
Source: Gene Ontology annotations
Aspect: biological process
Evidence codes: IBA biological aspect of ancestor; IDA direct assay; IEA electronic annotation; IMP mutant phenotype; ISS sequence or structural similarity; TAS traceable author statement

Genes annotated directly (9):
- ACTN3 (actinin alpha 3): involved in, IEA
- ATG9A (autophagy related 9A): involved in, ISS; IEA
- CYP26B1 (cytochrome P450 family 26 subfamily B member 1): involved in, IMP PMID:22019272
- FGFR3 (fibroblast growth factor receptor 3): involved in, TAS PMID:15748888; IEA; ISS PMID:20582225
- IFITM5 (interferon induced transmembrane protein 5): involved in, IMP PMID:24519609; IBA; IEA
- LRP5 (LDL receptor related protein 5): involved in, IMP PMID:19673927; IMP PMID:20146170; IMP PMID:20630166
- LTF (lactotransferrin): involved in, IDA PMID:15166119
- MMP13 (matrix metallopeptidase 13): involved in, IDA PMID:16167086
- SFRP4 (secreted frizzled related protein 4): involved in, IMP PMID:27355534; IEA

Genes annotated directly: involved in, ISS (5):
FGFR2, OSR2, ATG9B, SKI, TFAP2A

Further genes annotated to more specific terms (33):
ATF2, BMP4, BMPR1B, BMPR2, CER1, COL13A1, COL3A1, CTDSPL2, DCANP1, DLX5, FOXC1, FREM1, GHR, HOXA11, INPPL1, MEF2C, MEGF8, MSX2, NEUROG1, NPPC, NPR2, PHOSPHO1, RAB23, RARG, SCX,
SOX9, STC1, TGFB1, TIFAB, TMEM119, TRPV4, TSKU, TWIST1

GO term: bone morphogenesis
The process in which bones are generated and organized.
Identifier: GO:0060349
Parent terms: is a animal organ morphogenesis; part of skeletal system morphogenesis; part of bone development
Child terms with annotated genes: endochondral bone morphogenesis (26); craniofacial suture morphogenesis (9)
